# cystocyte

Organism: Drosophila melanogaster
Source: FlyBase phenotype annotations (phenotypic class, or the anatomical structure affected)

Genes whose perturbation gives this phenotype (2):
- Lam (Lamin): Lam<14> PMID:15996653
- nanos (nanos): nanos<18> PMID:10101171; nanos<53> PMID:10101171
